ZSWIM9 (Homo sapiens): relations recorded in MSigDB transcription factor motif sets

ZSWIM9 has its expression controlled by E2F1; E2F4; HIF1A; MTF1; PAX5; RB1; RELA; SP1; TFDP1.